Gene list: chromatin (GO:0000785)
Species: Drosophila melanogaster
Database: FlyEnrichr library GO Cellular Component 2018
Set type: genes annotated to a Gene Ontology cellular component

Genes (217):
Ada2a, ADD1, aly, Arp6, ash1, Asx, atms, B52, ball, barr, BEAF-32, BigH1, blanks, bon, borr, Bre1, Bx42, caly, Cap-D2, Cap-G, caz, Golgin97, Cdk12, Cdk9, CG10336,
CG11788, CG12081, CG12674, CG15160, CG17059, CG1894, CG2129, CG3430, CG8677, CG9899, Chd3, chm, comr, crol, Csl4, Ctr9, D1, d4, Df31, dmt, Dp1, Drep4, dwg, e(y)2, e(y)3,
E(z), E2f2, eco, Eip93F, EloA, enok, esc, G9a, glu, Hat1, HDAC1, Hira, His1:CG31617, His1:CG33801, His1:CG33804, His1:CG33807, His1:CG33810, His1:CG33813, His1:CG33816, His1:CG33819, His1:CG33822, His1:CG33825, His1:CG33828, His1:CG33831, His1:CG33834,
His1:CG33837, His1:CG33840, His1:CG33843, His1:CG33846, His1:CG33849, His1:CG33852, His1:CG33855, His1:CG33858, His1:CG33861, His1:CG33864, His2A:CG33853, His2Av, HmgD, Hmr, HnRNP-K, HP1b, HP1c, HP1D3csd, HP1e, HP1Lcsd, HP4, HP5, HP6, Hr83, Hrb87F,
Hsf, Ice1, Ino80, Iswi, JIL-1, Jra, jumu, Kdm3, Kdm4A, l(3)neo38, La, Lhr, lilli, lin-52, Lpt, Mau2, MBD-R2, mbo, MED22, MED26, mei-P22, Mi-2, mip120, mip130, mle,
mms4, Mnn1, mod(mdg4), Moe, mof, mre11, Mst77F, Mst77Y-13, Mst77Y-4, Mst77Y-7, Mst77Y-9, nclb, neb, Nipped-B, Nup50, Nup62, Nup98-96, Odj, Orc2, ord, Oxp, p53, Pc, PCID2, pds5,
ph-d, pho, phol, piwi, Polr3G, pps, prod, ProtA, ProtB, Rad17, rad50, Ravus, Rbf, Rbf2, Rbp1, RecQ4, rhi, row, Rtf1, rump, SA1, SC35, Sce, Sec13, Set1,
Sin3A, Skadu, Ski6, SMC1, SMC2, Smyd5, SmydA-8, Spt6, sqd, stil, su(Hw), su(sable), Su(Tpl), Su(var)2-HP2, Su(var)205, Su(var)3-3, Su(var)3-7, Su(var)3-9, Su(z)12, SuUR, tbrd-2, tim, timeout, Tip60, Tlk,
tna, tomb, topi, Tpl94D, trem, Trl, tth, Ubc6, upSET, Usp7, Utx, Uxt, wge, woc, wuc, XNP, zld
